Transcription factor: MYF5 (myogenic factor 5)
Species: Homo sapiens
Database: ChEA3 tissue library, lymphatic
Content: genes co-expressed with the factor in samples of this tissue

Co-expressed genes (300):
RP11-46D6.5, RP11-228G3.1, OR10X1, IGHD2-8, IGLV3-7, TRIM64DP, RBMY2HP, CYP2A7P1, RPS29P13, SPANXA1, SPANXA2, DEFB117, RP11-505O17.1, HMGN2P34, KRTAP13-1, PPP6R2P1, DEFB112, RP11-139G7.1, GRXCR2, OR10S1, OR4K8P, RPS29P2, RP11-118H4.3, RFPL4AP5, AC018892.8,
AC010141.8, CHAT, RP11-111F5.1, RP13-34L8.8, TRIM77BP, DEFB110, SLC6A5, RP11-134G8.2, RPS6P23, OR4L1, RP11-534P19.1, RP11-600G3.1, HMGB1P32, RP5-1128N12.2, RP11-2L13.1, ACTRT1, TRAV32, AC114814.2, GPR139, PAGE3, CABYRP1, OTOP2, LCE1D, AC079112.1, RAC1P8,
HLA-N, CH507-236L23.4, RP11-344L13.1, RP3-474G15.1, RP11-271K11.6, RP11-1081K18.1, IGHVIII-13-1, MS4A13, VN1R66P, AC012075.1, TRIM51JP, TRBV29OR9-2, RP11-109E12.4, IBSP, RP11-393N21.1, EXOGP1, OR4A6P, ROBO2P1, POM121L13P, VN1R31P, RP11-18O11.2, KRTAP10-3, POLR3KP2, CXADRP1, UBE2V1P10,
OR52R1, RP11-715F10.6, RBM22P7, HIRAP1, RP11-449J3.3, GPR32, CCDC140, RP11-1053O12.1, RP11-359P18.8, MS4A12, AP000647.3, AC152010.1, RP11-143E21.1, PRAMEF35P, WBP1LP10, RP11-308N19.5, AF003529.2, GLUD1P9, OR5AP2, RP11-456A14.1, EPPIN-WFDC6, FAM8A2P, MED15P5, KRTAP10-4, LALBA,
RPS17P11, HPRT1P3, GCSHP2, RP11-515C16.7, SERPINA12, RPS3AP17, CTB-14A14.2, RP11-241F15.5, VN1R6P, OTOP1, KRTAP1-3, OR4D8P, OR2B3, NDUFA12P1, KRT16P5, CEND1P1, AL355480.1, SSX19P, IGLV3-2, PRAMEF25, RP11-496B10.1, RP11-313I2.13, RP11-960H2.1, RP11-429O2.1, ABC9-43961700F1.1,
OR4A21P, UBTFL3, TMEM207, DUSP29, OR7E25P, MTND5P4, OR5B3, RP11-163O19.1, OR9G1, RP6-29D12.2, CIMIP4, OR4C49P, RP11-432M8.11, RP1-32I10.11, OR2J1, KRTAP19-2, RP11-266I3.7, RP11-408E5.6, NPAP1P7, OR4A42P, IGHVII-60-1, OR51G2, RP11-493E3.2, RP11-359P18.1, MTND1P28,
OR6D1P, OR9I1, SSX14P, RP11-702C7.2, PRAMEF27, RP11-338N12.1, GIP, OR8K5, NPS, OR5M3, OR8K3, KRTAP17-1, ARAFP2, UGT2A2, FAM90A16, RP11-359P18.2, RBMY1A3P, ABHD17AP9, OR8K1, KRTAP19-4, SMC4P1, OR8U8, UQCRHP4, APOBEC1, SSMEM1,
RP11-485B17.3, CHMP1AP1, KRTAP6-2, SSU72L3, RP11-518K17.4, AC009477.7, TBXT, OR5T2, XXBAC-B33L19.10, SSX11P, OR10A7, RP11-758M4.3, RP11-157B13.13, RP11-157B13.3, CTD-2557P19.4, IGHVIII-11-1, RCC2P3, MTATP6P18, OR5AS1, OR5K4, OR6C65, CLDN17, OR8I1P, OR5H1, OR10A3,
OR7G1, RP11-1396O13.15, TRIM51G, IGHVII-33-1, KRTAP9-2, OR2U1P, RP11-98P2.1, RP11-380I10.3, RP11-719N22.1, RP11-398A8.2, OR2T4, MTCYBP27, SNX18P27, CTD-2272G21.1, RGS21, RPL9P15, ZACNP1, PRNT, KRTAP3-3, DEFB107A, RP11-216M21.8, CTD-2336O2.2, KRT3, MTND4P1, SAXO1,
MEMO1P5, WFDC10A, RP5-1068H6.1, RP11-846F4.11, DEFB113, HIGD1AP10, IGHVIII-20-2, OR2G2, OR5T1, KRTAP4-2, GSTA11P, POU2AF2, OR4A5, RHBDF1P1, BX682235.1, LIPI, CH17-223I5.10, OR11K2P, CTC-461H2.3, RP11-344N17.3, IQCJ, RBMY3AP, OR4K13, SSX8P, OR6C76,
DEFA9P, RP11-93K22.7, TEX13B, PRAMEF29P, CTD-2335O3.2, CH17-223I5.1, RP1-8B22.2, OR1E3, RP11-583F24.3, RP11-696N14.3, MYBPC1, RP11-467D10.2, AB019438.66, RP3-491M17.1, RP11-955H22.2, RP5-1108M17.5, KRTAP9-4, RP11-49G2.4, OR4S2, MYBPH, RP11-212J19.1, CDY11P, HNRNPCL3, OR52X1P, SERPINA9,
PRSS54, OR4C7P, PRAMEF18, RP11-501H19.2, CCT8L2, OR9K2, SEPTIN14P1, SPANXN5, OR5A2, RP11-332P22.2, RHOXF1P2, DEFB115, OFD1P7Y, AC007274.5, KRTAP22-1, UBTFL1, HTR1A, OR4S1, SPMIP9, RP5-859I17.2, WFDC6, KRTAP20-3, RP3-389A20.2, AC139085.2, OR7E121P
